ZNF696 (zinc finger protein 696)
Homo sapiens, ChEA3 tissue library, pancreas

Content: genes co-expressed with the factor in samples of this tissue

Co-expressed genes (300):
BOP1 TOP1MT DNAAF5 PYCR3 CLUH ATAD3A TBL3 SLC52A2 NCLN RPUSD1 NOC4L C11orf68 PPAN MYBBP1A ZFP41 MEPCE ENTREP3 MEN1 SNX8 SPNS1 SLC25A10 TYSND1 OPLAH ARHGAP39 PELP1
PEX14 RCE1 FAM53A ORAI1 USP21 THOP1 SAMD1 PFAS DDX54 MRM1 NECAB3 PTDSS2 CHERP TCOF1 ZNF517 TOMM40 NAGPA YDJC DDX11 INTS1 ADAMTSL5 DHX37 ZNF408 HSF1 QPCTL
NSUN5 TNRC18 TONSL FOXRED1 BCAN CORO1B CTU2 PEX10 TIGD5 SCAMP4 SCRIB SMPD4 ZC3H18 NOC2L MUS81 RAVER1 CAD DPP9 ZMYND19 WDR24 GRWD1 TUT1 HGH1 RCC1L CDC42EP2
UNKL ZNF574 TEDC2 NLRX1 TSPAN4 TRAF2 RCCD1 SLC4A2 VARS1 RTL10 ADRM1 MGAT4B PPRC1 CDAN1 FBXL19 ARMC6 PCNX3 PTBP1 POLD1 MED22 SIGMAR1 GTPBP3 RIN1 ATG2A CLN6
PTGES2 C19orf47 BOK TOR4A TMEM143 NELFB BCL9L CDT1 LRWD1 RPS6KA4 MTG2 SLC5A6 SLC35E4 LRRC14 TAF6L ZNF598 SARS2 RPAP1 TIMM44 SLC1A5 POLE FASTKD4 MCIDAS MBD3 TMEM161A
MACROD1 TRMT2A AP5B1 CLCN7 TMEM201 GGN TRIM65 GPS1 THOC6 DHX34 ERFE XYLT2 CEP131 RBM42 RP11-958N24.1 KLF16 ZNF282 SHC1 DAGLB CCNF TMEM250 C1orf226 PYCR1 RP11-552F3.12 CCHCR1
TRIM28 NDUFV1 ZNF837 E2F4 SART1 ESS2 BRAT1 PPAN-P2RY11 SERHL2 ANKRD13B ZC3H3 SLC19A1 SACK1H CLIP2 DDX56 HACL2 PLOD3 ABHD17AP1 TAF6 KIF22 LMNB2 WDR62 HPCAL1 LBX2 CEP72
GMEB2 PUS1 RBM14 ZNF646 NPRL3 NDOR1 EPHA2 POLRMTP1 TRMT61A FAM86C1P TAS1R3 MLST8 NACC1 FANCA KIF7 GPR137 SLC16A13 UBQLN4 ZNF786 LIMK1 DAZAP1 SNX15 SPATA25 MAD1L1 BAG6
TRAP1 MYO1C SIX5 ESRRA ZNF341 TRAF7 B4GALT2 SCYL1 PNPLA6 KRT8P12 FBXL6 PKN3 DDX12P SPINDOC SPRN GPAA1 AKAP1 GALNS HSPBP1 TP73 ARMC7 NFATC2IP PKD1P1 ESPL1 PLCB3
MCM7 AKT1S1 MAZ CTU1 SAPCD2 MRPL4 PXN RRP1 RP11-22B23.1 SCAF1 PAQR4 FLYWCH1 PIF1 IQGAP3 EDC4 TCF3 CCNO ZNF768 GATD1 PACSIN3 PRKCSH TPRA1 CPTP LRP5 TTLL12
GTSE1 LRFN4 MORC2 RBM19 OR6L2P POLRMT REXO1 INO80E ZNF628 CPNE7 APC2 RRP9 DBF4B ABCD1 SLC29A2 PPP1R26 TROAP ALG12 ADISSP GLB1L2 RANGAP1 FAM234A CTB-50L17.10 CTC-281F24.5 SLC68A2P
PKMYT1 EHD1 MBOAT7 SAMD10 EHMT2 DVL2 E2F1 TMCO6 TRIM11 MCM5 JMJD4 H2AX AC112497.1 TSSK6 U2AF2 PMPCA MTA1 ZFTRAF1 ANKS6 IRAK1 ZBTB45 PPP1R14B KCTD17 RUSC1 HOXA13
